Organism: Sus scrofa
Source: Gene Ontology annotations
Aspect: molecular function
Evidence codes: EXP inferred from experiment; IDA direct assay; IEA electronic annotation

Genes annotated directly (1):
- COASY (Coenzyme A synthase): enables, IDA PMID:11994049; EXP PMID:6312972; IEA

GO term: pantetheine-phosphate adenylyltransferase activity
Catalysis of the reaction: ATP + pantetheine 4'-phosphate = 3'-dephospho-CoA + diphosphate.
Identifier: GO:0004595
Synonyms: ATP:pantetheine-phosphate adenylyltransferase activity; phosphopantetheine adenylyltransferase activity
Parent terms: is a adenylyltransferase activity
